Organism: Homo sapiens
Source: Enrichr library lncHUB lncRNA Co-Expression
Set type: genes whose expression correlates most with the named gene across public RNA-seq samples
Resource: https://amp.pharm.mssm.edu/lnchub/

Genes (100):
HNF1A CCDC198 TMEM150A GSTK1 NQO2 NR1H4 SLC13A1 TMEM176A C12orf43 TMEM82 HOGA1 LIME1 BHMT2 BKGD CMBL ACMSD UGT2B7 CLEC18A SLC23A3 MSRA SLC39A5 RBKS CYP2J2 ACBD4 GAL3ST1
BBOX1 SLC17A1 SLC37A4 ENPEP NAT8 KHK ACY3 MSRB1 FBXO17 ANGPTL4 SLC5A9 EHHADH RBP5 PDZK1 SLC22A2 LGALS2 NPHP3-ACAD11 PDZK1IP1 TINAG CLRN3 DAO TMEM140 FAHD1 SLC22A11 SLC5A10
ACAD11 SLC17A3 PECR VWCE SPAG4 SLC6A13 GALNT14 ACSM2A CYREN SPP2 TRABD2B NHERF4 CLEC18B TMEM37 TMEM176B SLC16A4 ACSM2B IL32 GALM HSD3B7 CES2 GLYAT GLYATL1 CDHR5 SLC28A1
CLEC18C NIT2 CGREF1 GIPC2 SLC5A12 TACR1 AIG1 CLYBL CRYZ SLC47A1 SLC7A9 TRAPPC4 EPS8L2 SHMT1 CLTRN UGT1A9 BHMT CD70 AGXT2 CRYBB3 PLIN2 SLC3A1 CNDP2 LYG1 AMN

Gene set: OVOL1-AS1
